Transcription factor: HB40 (AT4G36740) (part 1 of 6)
Species: Arabidopsis thaliana
Database: AGRIS AtRegNet

DAP-seq targets, PMID 27203113 (14688):
3BETAHSD/D2, 4CL1, 4CL2, 4CL5, 4CL8, 5-FCL, 5PTASE11, 5PTase12, 5PTASE13, A/N-InvC, A/N-InvD, A/N-InvF, AAE12, AAE13, AAE16, AAE3, AAH, AAK6, AAO2, AAP1, AAP2, AAP4, AAP5, AAP6, AAP7,
AAP8, AAPT2, AARE, AAS, AATP1, ABA2, ABA4, ABC4, ABCA2, ABCA5, ABCA6, ABCB1, ABCB13, ABCB15, ABCB16, ABCB17, ABCB18, ABCB19, ABCB20, ABCB4, ABCB6, ABCB7, ABCB9, ABCC1, ABCC10,
ABCC13, ABCC14, ABCC2, ABCC3, ABCC5, ABCC6, ABCC8, ABCC9, ABCD1, ABCF1, ABCF5, ABCG1, ABCG11, ABCG12, ABCG13, ABCG15, ABCG18, ABCG20, ABCG21, ABCG22, ABCG25, ABCG29, ABCG3, ABCG30, ABCG32,
ABCG34, ABCG35, ABCG37, ABCG38, ABCG39, ABCG4, ABCG43, ABCG8, ABCG9, ABCI12, ABCI14, ABCI16, ABCI8, ABF1, ABF2, ABF3, ABH1, ABI1, ABI2, ABI3, ABI4, ABI5, ABIL1, ABIL3, ABIL4,
ABO3, ABR1, ABS2, ACA.l, ACA1, ACA10, ACA11, ACA2, ACA4, ACA6, ACA7, ACA8, ACA9, ACAT2, ACC1, ACC2, ACD11, ACD32.1, ACD5, ACDO1, ACHT2, ACHT4, ACI1, ACL, ACL5,
ACLA-1, ACO1, ACO2, ACO3, ACP4, ACR1, ACR11, ACR12, ACR3, ACR4, ACR5, ACR7, ACR8, ACS, ACS11, ACS2, ACS5, ACS6, ACS7, ACS8, ACS9, ACT1, ACT12, ACT4, ACT7,
ACT8, ACX6, ADAP, ADC2, ADF1, ADF11, ADF3, ADF4, ADF5, ADF7, ADF9, ADG1, ADH1, ADK1, ADL6, ADNT1, ADPG1, ADR1-L3, ADS1, ADS2, ADS4, ADT1, ADT2, ADT4, ADT5,
AFB2, AFB3, AFB4, AFB5, AFH1, AFH14, AFO, AFP1, AFP2, AFP3, AG, AGAL1, AGAL2, AGC1.5, AGC2-1, AGD13, AGD6, AGD9, AGG3, AGK2, AGL101, AGL12, AGL13, AGL14, AGL17,
AGL19, AGL20, AGL21, AGL23, AGL24, AGL26, AGL31, AGL33, AGL36, AGL38, AGL39, AGL41, AGL42, AGL44, AGL46, AGL48, AGL49, AGL53, AGL54, AGL56, AGL6, AGL61, AGL62, AGL66, AGL72,
AGL78, AGL79, AGL8, AGL80, AGL81, AGL83, AGL87, AGL90, AGL91, AGL92, AGL95, AGL96, AGL97, AGL98, AGL99, AGO1, AGO10, AGO3, AGO4, AGO5, AGO6, AGO7, AGO9, AGP1, AGP10,
AGP13, AGP14, AGP16, AGP17, AGP18, AGP2, AGP20, AGP21, AGP22, AGP24, AGP25, AGP26, AGP3, AGP31, AGP4, AGP40, AGP41, AGP5, AGP7, AGP9, AGT2, AGT3, AGY1, AHG1, AHG11,
AHL19, AHL20, AHL22, AHP1, AHP4, AHP5, AIB, AIF1, AIG2, AIG2L, AIL5, AIL6, AILP1, AIM1, AIR1, AIR3, AIRP1, AIRP2, AK-HSDH II, AKN2, AKR2B, AKR4C10, AL1, AL2, AL3,
AL5, AL6, AL7, ALA1, ALA2, ALA3, ALATS, ALB3, ALC, ALD1, ALDH10A9, ALDH11A3, ALDH22A1, ALDH2B4, ALDH2B7, ALDH2C4, ALDH3H1, ALDH3I1, ALDH5F1, ALDH6B2, ALDH7B4, ALE1, ALF5, ALG10, ALMT1,
ALMT12, ALMT9, ALP, ALPHA DOX2, alpha-ADR, ALPHA-SNAP1, ALPHA-SNAP2, ALY3, ALY4, AME3, AMP1, AMR1, AMSH1, AMT1;2, AMT1;3, AMT1;4, AMT1;5, AMT2, AMY1, AMY2, AN, AN3, ANAC026, ANAC087, ANK,
ANL2, ANN6, ANNAT1, ANNAT2, ANNAT3, ANNAT4, ANT, ANT1, AO, AO1, AOC3, AOC4, AOP1, AOP2, AOP3, AOS, AOX1A, AOX1D, AP19, AP2, AP3, AP4.3A, APC10, APC2, APC4,
APE2, APG1, APG12B, APG7, APG9, APK1A, APK2A, APL, APL2, APL3, APM1, APO3, APR1, APRL6, APRR2, APRR6, APRR8, APS1, APS4, APT1, APT2, APT3, APT4, APT5, APX1,
APX2, APY2, AR192, ARA12, ARA4, ARA6, ARAB-1, ARABIDILLO-1, ARABIDILLO-2, ARAC5, ARAD1, ARASP, ARC5, ARD3, AREB3, ARF1, ARF10, ARF11, ARF12, ARF13, ARF14, ARF16, ARF19, ARF1A1C, ARF6,
ARF9, ARFB1A, ARFB1B, ARFB1C, ARG1, ARGAH1, ARGAH2, ARGOS, ARI14, ARI3, ARI4, ARI7, ARI8, ARI9, ARIA, ARL, ARL1, ARL2, ARLA1A, ARLA1C, ARLA1D, ARO1, ARO2, ARO4, ARP1,
ARP6, ARP8, ARPC1A, ARPC1B, arpc2b, ARPN, ARR11, ARR3, ARR6, ARR7, ARR9, ArRABA1h, ARSK1, ARV1, ARV2, AS1, AS2, ASA2, ASD1, ASD2, ASE1, ASF1B, ASG1, ASG5, ASL1,
ASL15, ASL5, ASL9, ASML2, ASN2, ASP2, ASP3, ASP4, AST56, AST91, ASY1, AT-HSFB2B, AT14A, At17.1, AT1G01115, AT1G01170, AT1G01240, AT1G01250, AT1G01260, AT1G01300, AT1G01310, AT1G01320, AT1G01471, AT1G01490, AT1G01500,
AT1G01540, AT1G01570, AT1G01640, AT1G01800, AT1G01840, AT1G01870, AT1G01890, AT1G01930, AT1G01940, AT1G01990, AT1G02070, AT1G02080, AT1G02110, AT1G02210, AT1G02270, AT1G02300, AT1G02320, AT1G02350, AT1G02360, AT1G02391, AT1G02460, AT1G02470, AT1G02480, AT1G02610, AT1G02630,
AT1G02650, AT1G02670, AT1G02681, AT1G02700, AT1G02770, AT1G02810, AT1G02890, AT1G02960, AT1G02990, AT1G03010, AT1G03030, AT1G03070, AT1G03106, AT1G03180, AT1G03200, AT1G03220, AT1G03280, AT1G03390, AT1G03400, AT1G03440, AT1G03457, AT1G03520, AT1G03610, AT1G03640, AT1G03730,
AT1G03740, AT1G03760, AT1G03820, AT1G03890, AT1G03982, AT1G03990, AT1G04000, AT1G04030, AT1G04040, AT1G04090, AT1G04171, AT1G04200, AT1G04280, AT1G04295, AT1G04300, AT1G04330, AT1G04360, AT1G04380, AT1G04390, AT1G04445, AT1G04490, AT1G04560, AT1G04660, AT1G04680, AT1G04684,
AT1G04720, AT1G04778, AT1G04780, AT1G04790, AT1G04800, AT1G04830, AT1G04880, AT1G04890, AT1G04985, AT1G04990, AT1G05061, AT1G05070, AT1G05090, AT1G05120, AT1G05136, AT1G05140, AT1G05150, AT1G05170, AT1G05210, AT1G05240, AT1G05290, AT1G05291, AT1G05310, AT1G05320, AT1G05330,
AT1G05370, AT1G05380, AT1G05430, AT1G05520, AT1G05575, AT1G05650, AT1G05660, AT1G05700, AT1G05710, AT1G05730, AT1G05790, AT1G05805, AT1G05870, AT1G05920, AT1G05950, AT1G05990, AT1G06060, AT1G06090, AT1G06100, AT1G06148, AT1G06149, AT1G06170, AT1G06200, AT1G06265, AT1G06330,
AT1G06340, AT1G06440, AT1G06480, AT1G06500, AT1G06510, AT1G06540, AT1G06560, AT1G06580, AT1G06610, AT1G06710, AT1G06830, AT1G06840, AT1G06930, AT1G06980, AT1G06990, AT1G07100, AT1G07119, AT1G07135, AT1G07190, AT1G07200, AT1G07210, AT1G07300, AT1G07440, AT1G07450, AT1G07480,
AT1G07485, AT1G07520, AT1G07550, AT1G07560, AT1G07580, AT1G07650, AT1G07680, AT1G07705, AT1G07740, AT1G07750, AT1G07795, AT1G07830, AT1G07840, AT1G07930, AT1G07940, AT1G07970, AT1G07985, AT1G07990, AT1G08032, AT1G08035, AT1G08050, AT1G08125, AT1G08165, AT1G08170, AT1G08230,
AT1G08280, AT1G08315, AT1G08340, AT1G08350, AT1G08440, AT1G08580, AT1G08590, AT1G08592, AT1G08610, AT1G08760, AT1G08870, AT1G08890, AT1G08900, AT1G08910, AT1G08940, AT1G09010, AT1G09040, AT1G09050, AT1G09160, AT1G09176, AT1G09230, AT1G09245, AT1G09280, AT1G09310, AT1G09320,
AT1G09330, AT1G09360, AT1G09390, AT1G09440, AT1G09480, AT1G09483, AT1G09490, AT1G09500, AT1G09550, AT1G09580, AT1G09645, AT1G09650, AT1G09660, AT1G09665, AT1G09710, AT1G09730, AT1G09794, AT1G09800, AT1G09812, AT1G09820, AT1G09880, AT1G09935, AT1G10000, AT1G10050, AT1G10090,
AT1G10095, AT1G10110, AT1G10120, AT1G10140, AT1G10180, AT1G10190, AT1G10220, AT1G10260, AT1G10310, AT1G10350, AT1G10380, AT1G10390, AT1G10410, AT1G10455, AT1G10490, AT1G10538, AT1G10580, AT1G10586, AT1G10640, AT1G10650, AT1G10657, AT1G10690, AT1G10740, AT1G10747, AT1G10750,
AT1G10770, AT1G10810, AT1G10820, AT1G10850, AT1G10900, AT1G10980, AT1G10990, AT1G11010, AT1G11070, AT1G11120, AT1G11125, AT1G11185, AT1G11210, AT1G11265, AT1G11320, AT1G11330, AT1G11340, AT1G11360, AT1G11370, AT1G11380, AT1G11410, AT1G11440, AT1G11540, AT1G11550, AT1G11572,
AT1G11608, AT1G11620, AT1G11660, AT1G11670, AT1G11684, AT1G11690, AT1G11700, AT1G11710, AT1G11780, AT1G11920, AT1G11925, AT1G11940, AT1G11990, AT1G12000, AT1G12010, AT1G12015, AT1G12020, AT1G12050, AT1G12064, AT1G12080, AT1G12100, AT1G12120, AT1G12180, AT1G12190, AT1G12244,
AT1G12250, AT1G12310, AT1G12330, AT1G12380, AT1G12390, AT1G12411, AT1G12470, AT1G12490, AT1G12500, AT1G12530, AT1G12540, AT1G12570, AT1G12590, AT1G12630, AT1G12665, AT1G12667, AT1G12669, AT1G12672, AT1G12730, AT1G12890, AT1G12938, AT1G12990, AT1G13130, AT1G13160, AT1G13195,
AT1G13200, AT1G13230, AT1G13240, AT1G13310, AT1G13340, AT1G13350, AT1G13360, AT1G13370, AT1G13380, AT1G13390, AT1G13448, AT1G13460, AT1G13550, AT1G13605, AT1G13607, AT1G13609, AT1G13610, AT1G13635, AT1G13640, AT1G13650, AT1G13670, AT1G13680, AT1G13720, AT1G13830, AT1G13850,
AT1G13930, AT1G13940, AT1G13970, AT1G14020, AT1G14040, AT1G14048, AT1G14120, AT1G14170, AT1G14185, AT1G14210, AT1G14220, AT1G14225, AT1G14240, AT1G14250, AT1G14260, AT1G14310, AT1G14330, AT1G14345, AT1G14430, AT1G14450, AT1G14455, AT1G14470, AT1G14480, AT1G14490, AT1G14549,
AT1G14560, AT1G14580, AT1G14590, AT1G14600, AT1G14630, AT1G14640, AT1G14670, AT1G14680, AT1G14686, AT1G14710, AT1G14730, AT1G14770, AT1G14780, AT1G14820, AT1G14890, AT1G14910, AT1G14930, AT1G14940, AT1G14950, AT1G14960, AT1G15010, AT1G15030, AT1G15090, AT1G15120, AT1G15130,
AT1G15250, AT1G15290, AT1G15350, AT1G15400, AT1G15405, AT1G15415, AT1G15430, AT1G15470, AT1G15530, AT1G15560, AT1G15610, AT1G15620, AT1G15630, AT1G15640, AT1G15650, AT1G15670, AT1G15757, AT1G15772, AT1G15870, AT1G15930, AT1G15940, AT1G16020, AT1G16040, AT1G16170, AT1G16250,
AT1G16360, AT1G16489, AT1G16500, AT1G16510, AT1G16550, AT1G16570, AT1G16670, AT1G16800, AT1G16810, AT1G16840, AT1G16850, AT1G16858, AT1G16860, AT1G16950, AT1G17010, AT1G17030, AT1G17080, AT1G17090, AT1G17150, AT1G17200, AT1G17270, AT1G17330, AT1G17340, AT1G17360, AT1G17400,
AT1G17410, AT1G17495, AT1G17520, AT1G17630, AT1G17640, AT1G17680, AT1G17744, AT1G17780, AT1G17830, AT1G17850, AT1G17930, AT1G17940, AT1G17960, AT1G17970, AT1G18000, AT1G18060, AT1G18090, AT1G18265, AT1G18270, AT1G18280, AT1G18290, AT1G18390, AT1G18460, AT1G18540, AT1G18550,
AT1G18610, AT1G18700, AT1G18720, AT1G18735, AT1G18740, AT1G18810, AT1G18830, AT1G18850, AT1G18871, AT1G18900, AT1G18950, AT1G19000, AT1G19025, AT1G19030, AT1G19040, AT1G19086, AT1G19110, AT1G19190, AT1G19230, AT1G19320, AT1G19330, AT1G19340, AT1G19380, AT1G19397, AT1G19400,
AT1G19450, AT1G19460, AT1G19530, AT1G19600, AT1G19620, AT1G19650, AT1G19710, AT1G19750, AT1G19835, AT1G19840, AT1G19860, AT1G19900, AT1G19930, AT1G19960, AT1G19968, AT1G20040, AT1G20132, AT1G20135, AT1G20170, AT1G20180, AT1G20250, AT1G20270, AT1G20310, AT1G20320, AT1G20370,
AT1G20405, AT1G20410, AT1G20460, AT1G20470, AT1G20480, AT1G20490, AT1G20520, AT1G20550, AT1G20580, AT1G20600, AT1G20640, AT1G20657, AT1G20691, AT1G20735, AT1G20740, AT1G20750, AT1G20795, AT1G20816, AT1G20823, AT1G20890, AT1G20920, AT1G20950, AT1G20990, AT1G21000, AT1G21010,
AT1G21020, AT1G21050, AT1G21060, AT1G21065, AT1G21070, AT1G21090, AT1G21220, AT1G21245, AT1G21260, AT1G21280, AT1G21320, AT1G21327, AT1G21330, AT1G21340, AT1G21350, AT1G21395, AT1G21440, AT1G21480, AT1G21490, AT1G21510, AT1G21520, AT1G21525, AT1G21528, AT1G21560, AT1G21630,
AT1G21651, AT1G21660, AT1G21670, AT1G21680, AT1G21730, AT1G21738, AT1G21770, AT1G21810, AT1G21830, AT1G21920, AT1G21925, AT1G21930, AT1G21950, AT1G21960, AT1G21973, AT1G21990, AT1G22010, AT1G22030, AT1G22040, AT1G22060, AT1G22065, AT1G22100, AT1G22110, AT1G22120, AT1G22160,
AT1G22170, AT1G22180, AT1G22190, AT1G22200, AT1G22230, AT1G22250, AT1G22320, AT1G22330, AT1G22350, AT1G22420, AT1G22440, AT1G22480, AT1G22490, AT1G22540, AT1G22570, AT1G22600, AT1G22610, AT1G22680, AT1G22690, AT1G22700, AT1G22720, AT1G22767, AT1G22790, AT1G22870, AT1G22910,
AT1G22930, AT1G22980, AT1G23000, AT1G23030, AT1G23037, AT1G23050, AT1G23052, AT1G23074, AT1G23110, AT1G23149, AT1G23150, AT1G23160, AT1G23170, AT1G23180, AT1G23200, AT1G23201, AT1G23205, AT1G23220, AT1G23240, AT1G23270, AT1G23300, AT1G23330, AT1G23340, AT1G23350, AT1G23390,
AT1G23440, AT1G23500, AT1G23520, AT1G23530, AT1G23580, AT1G23660, AT1G23710, AT1G23720, AT1G23724, AT1G23770, AT1G23810, AT1G23910, AT1G23935, AT1G23950, AT1G23960, AT1G23970, AT1G23990, AT1G24000, AT1G24010, AT1G24062, AT1G24068, AT1G24130, AT1G24148, AT1G24160, AT1G24210,
AT1G24220, AT1G24250, AT1G24265, AT1G24300, AT1G24310, AT1G24388, AT1G24405, AT1G24440, AT1G24480, AT1G24485, AT1G24530, AT1G24575, AT1G24577, AT1G24620, AT1G24650, AT1G24733, AT1G24735, AT1G25230, AT1G25300, AT1G25320, AT1G25500, AT1G25550, AT1G25570, AT1G25886, AT1G26170,
AT1G26190, AT1G26208, AT1G26240, AT1G26270, AT1G26300, AT1G26320, AT1G26350, AT1G26370, AT1G26400, AT1G26510, AT1G26530, AT1G26550, AT1G26558, AT1G26620, AT1G26680, AT1G26690, AT1G26710, AT1G26730, AT1G26740, AT1G26773, AT1G26795, AT1G26796, AT1G26797, AT1G26798, AT1G26799,
AT1G26800, AT1G26860, AT1G26880, AT1G26911, AT1G26916, AT1G26920, AT1G26921, AT1G26930, AT1G26940, AT1G26950, AT1G26970, AT1G26976, AT1G27020, AT1G27030, AT1G27040, AT1G27050, AT1G27090, AT1G27100, AT1G27110, AT1G27200, AT1G27210, AT1G27213, AT1G27220, AT1G27250, AT1G27350,
AT1G27400, AT1G27435, AT1G27470, AT1G27530, AT1G27540, AT1G27570, AT1G27580, AT1G27595, AT1G27660, AT1G27670, AT1G27671, AT1G27690, AT1G27695, AT1G27700, AT1G27850, AT1G27860, AT1G27880, AT1G27890, AT1G28002, AT1G28020, AT1G28040, AT1G28070, AT1G28080, AT1G28090, AT1G28100,
AT1G28120, AT1G28135, AT1G28150, AT1G28160, AT1G28180, AT1G28240, AT1G28260, AT1G28304, AT1G28307, AT1G28310, AT1G28323, AT1G28375, AT1G28390, AT1G28395, AT1G28447, AT1G28500, AT1G28570, AT1G28580, AT1G28620, AT1G28630, AT1G28640, AT1G28660, AT1G28695, AT1G28700, AT1G28740,
AT1G28770, AT1G28815, AT1G28930, AT1G29000, AT1G29010, AT1G29020, AT1G29025, AT1G29060, AT1G29090, AT1G29110, AT1G29120, AT1G29160, AT1G29195, AT1G29210, AT1G29220, AT1G29240, AT1G29250, AT1G29270, AT1G29290, AT1G29470, AT1G29550, AT1G29620, AT1G29640, AT1G29650, AT1G29660,
AT1G29670, AT1G29680, AT1G29715, AT1G29720, AT1G29740, AT1G29770, AT1G29830, AT1G29840, AT1G29850, AT1G29870, AT1G29960, AT1G30016, AT1G30020, AT1G30030, AT1G30070, AT1G30080, AT1G30090, AT1G30130, AT1G30140, AT1G30190, AT1G30200, AT1G30240, AT1G30280, AT1G30282, AT1G30290,
AT1G30320, AT1G30340, AT1G30350, AT1G30440, AT1G30455, AT1G30470, AT1G30473, AT1G30475, AT1G30580, AT1G30600, AT1G30640, AT1G30660, AT1G30690, AT1G30710, AT1G30740, AT1G30757, AT1G30760, AT1G30790, AT1G30795, AT1G30820, AT1G30845, AT1G30860, AT1G30870, AT1G30930, AT1G30940,
AT1G30945, AT1G30974, AT1G30990, AT1G31030, AT1G31040, AT1G31050, AT1G31072, AT1G31090, AT1G31100, AT1G31110, AT1G31130, AT1G31163, AT1G31166, AT1G31175, AT1G31220, AT1G31245, AT1G31258, AT1G31270, AT1G31274, AT1G31300, AT1G31310, AT1G31319, AT1G31355, AT1G31370, AT1G31390,
AT1G31440, AT1G31520, AT1G31530, AT1G31540, AT1G31550, AT1G31660, AT1G31670, AT1G31690, AT1G31710, AT1G31720, AT1G31730, AT1G31750, AT1G31760, AT1G31772, AT1G31780, AT1G31850, AT1G31875, AT1G31900, AT1G31920, AT1G31940, AT1G31983, AT1G31990, AT1G32030, AT1G32040, AT1G32045,
AT1G32090, AT1G32160, AT1G32172, AT1G32190, AT1G32225, AT1G32250, AT1G32280, AT1G32290, AT1G32360, AT1G32385, AT1G32390, AT1G32420, AT1G32460, AT1G32520, AT1G32530, AT1G32580, AT1G32583, AT1G32585, AT1G32670, AT1G32680, AT1G32690, AT1G32700, AT1G32710, AT1G32720, AT1G32740,
AT1G32763, AT1G32780, AT1G32820, AT1G32890, AT1G32910, AT1G32930, AT1G32970, AT1G33055, AT1G33080, AT1G33110, AT1G33130, AT1G33135, AT1G33190, AT1G33200, AT1G33250, AT1G33270, AT1G33290, AT1G33300, AT1G33330, AT1G33360, AT1G33380, AT1G33415, AT1G33420, AT1G33430, AT1G33440,
AT1G33460, AT1G33480, AT1G33530, AT1G33570, AT1G33600, AT1G33607, AT1G33700, AT1G33709, AT1G33743, AT1G33760, AT1G33770, AT1G33785, AT1G33790, AT1G33811, AT1G33813, AT1G33850, AT1G33860, AT1G33870, AT1G33880, AT1G33890, AT1G33910, AT1G33940, AT1G33950, AT1G33970, AT1G34010,
AT1G34020, AT1G34041, AT1G34042, AT1G34046, AT1G34050, AT1G34100, AT1G34110, AT1G34200, AT1G34220, AT1G34230, AT1G34240, AT1G34250, AT1G34300, AT1G34320, AT1G34330, AT1G34340, AT1G34400, AT1G34405, AT1G34500, AT1G34510, AT1G34520, AT1G34530, AT1G34545, AT1G34580, AT1G34640,
AT1G34660, AT1G34750, AT1G35060, AT1G35110, AT1G35146, AT1G35170, AT1G35181, AT1G35183, AT1G35186, AT1G35190, AT1G35210, AT1G35220, AT1G35250, AT1G35255, AT1G35270, AT1G35300, AT1G35320, AT1G35330, AT1G35333, AT1G35340, AT1G35350, AT1G35365, AT1G35370, AT1G35400, AT1G35420,
AT1G35430, AT1G35461, AT1G35480, AT1G35490, AT1G35537, AT1G35545, AT1G35560, AT1G35570, AT1G35590, AT1G35612, AT1G35614, AT1G35617, AT1G35630, AT1G35640, AT1G35660, AT1G35663, AT1G35700, AT1G35710, AT1G35735, AT1G35740, AT1G35745, AT1G35760, AT1G35770, AT1G35780, AT1G35790,
AT1G35820, AT1G35830, AT1G35840, AT1G35900, AT1G35920, AT1G35930, AT1G35950, AT1G35995, AT1G36010, AT1G36020, AT1G36035, AT1G36050, AT1G36060, AT1G36070, AT1G36078, AT1G36095, AT1G36100, AT1G36105, AT1G36110, AT1G36130, AT1G36190, AT1G36200, AT1G36210, AT1G36220, AT1G36230,
AT1G36240, AT1G36272, AT1G36305, AT1G36310, AT1G36320, AT1G36360, AT1G36390, AT1G36395, AT1G36420, AT1G36441, AT1G36445, AT1G36450, AT1G36485, AT1G36490, AT1G36500, AT1G36510, AT1G36520, AT1G36570, AT1G36620, AT1G36622, AT1G36630, AT1G36660, AT1G36675, AT1G36680, AT1G36700,
AT1G36730, AT1G36732, AT1G36740, AT1G36750, AT1G36763, AT1G36880, AT1G36910, AT1G36915, AT1G36920, AT1G36922, AT1G36925, AT1G36927, AT1G36936, AT1G36940, AT1G36942, AT1G36950, AT1G36960, AT1G36970, AT1G36980, AT1G36990, AT1G37000, AT1G37010, AT1G37020, AT1G37036, AT1G37038,
AT1G37060, AT1G37080, AT1G37113, AT1G37120, AT1G37162, AT1G37933, AT1G37999, AT1G38140, AT1G38149, AT1G40099, AT1G41770, AT1G41820, AT1G41840, AT1G41850, AT1G41855, AT1G41860, AT1G41870, AT1G41875, AT1G41930, AT1G42130, AT1G42210, AT1G42240, AT1G42310, AT1G42350, AT1G42396,
AT1G42400, AT1G42410, AT1G42420, AT1G42430, AT1G42440, AT1G42450, AT1G42460, AT1G42470, AT1G42480, AT1G42490, AT1G42500, AT1G42525, AT1G42590, AT1G42600, AT1G42602, AT1G42620, AT1G42650, AT1G42655, AT1G42698, AT1G42700, AT1G42705, AT1G42740, AT1G42960, AT1G42980, AT1G43000,
AT1G43005, AT1G43020, AT1G43030, AT1G43040, AT1G43150, AT1G43195, AT1G43200, AT1G43280, AT1G43300, AT1G43310, AT1G43330, AT1G43575, AT1G43580, AT1G43600, AT1G43630, AT1G43660, AT1G43665, AT1G43666, AT1G43667, AT1G43680, AT1G43715, AT1G43720, AT1G43760, AT1G43765, AT1G43770,
AT1G43777, AT1G43810, AT1G43820, AT1G43835, AT1G43845, AT1G43886, AT1G43897, AT1G43930, AT1G43940, AT1G43980, AT1G43997, AT1G44000, AT1G44010, AT1G44020, AT1G44030, AT1G44045, AT1G44050, AT1G44060, AT1G44080, AT1G44085, AT1G44094, AT1G44120, AT1G44160, AT1G44180, AT1G44224,
AT1G44382, AT1G44510, AT1G44542, AT1G44608, AT1G44674, AT1G44740, AT1G44760, AT1G44810, AT1G44820, AT1G44830, AT1G44835, AT1G44890, AT1G45010, AT1G45015, AT1G45120, AT1G45150, AT1G45163, AT1G45230, AT1G45242, AT1G45243, AT1G45545, AT1G45688, AT1G45760, AT1G45904, AT1G46048,
AT1G46192, AT1G46336, AT1G46552, AT1G47278, AT1G47300, AT1G47330, AT1G47370, AT1G47380, AT1G47389, AT1G47390, AT1G47400, AT1G47405, AT1G47410, AT1G47435, AT1G47465, AT1G47470, AT1G47480, AT1G47485, AT1G47520, AT1G47540, AT1G47606, AT1G47610, AT1G47625, AT1G47640, AT1G47655,
AT1G47670, AT1G47680, AT1G47765, AT1G47813, AT1G47860, AT1G47880, AT1G47885, AT1G47900, AT1G47910, AT1G47940, AT1G47946, AT1G47970, AT1G47980, AT1G48010, AT1G48060, AT1G48070, AT1G48090, AT1G48095, AT1G48100, AT1G48280, AT1G48290, AT1G48325, AT1G48330, AT1G48340, AT1G48390,
AT1G48405, AT1G48422, AT1G48430, AT1G48440, AT1G48490, AT1G48510, AT1G48530, AT1G48580, AT1G48590, AT1G48610, AT1G48625, AT1G48640, AT1G48650, AT1G48660, AT1G48670, AT1G48680, AT1G48690, AT1G48698, AT1G48720, AT1G48730, AT1G48745, AT1G48750, AT1G48780, AT1G48800, AT1G48820,
AT1G48870, AT1G48960, AT1G48990, AT1G49000, AT1G49030, AT1G49032, AT1G49050, AT1G49060, AT1G49170, AT1G49210, AT1G49220, AT1G49230, AT1G49250, AT1G49280, AT1G49310, AT1G49330, AT1G49350, AT1G49370, AT1G49420, AT1G49460, AT1G49470, AT1G49475, AT1G49500, AT1G49550, AT1G49560,
AT1G49580, AT1G49730, AT1G49740, AT1G49750, AT1G49800, AT1G49840, AT1G49850, AT1G49870, AT1G49900, AT1G49930, AT1G49952, AT1G49960, AT1G49980, AT1G50050, AT1G50060, AT1G50070, AT1G50100, AT1G50110, AT1G50120, AT1G50140, AT1G50190, AT1G50280, AT1G50290, AT1G50330, AT1G50400,
AT1G50450, AT1G50470, AT1G50570, AT1G50590, AT1G50603, AT1G50620, AT1G50630, AT1G50650, AT1G50659, AT1G50660, AT1G50670, AT1G50720, AT1G50730, AT1G50740, AT1G50750, AT1G50820, AT1G50850, AT1G50870, AT1G50880, AT1G50930, AT1G50950, AT1G50954, AT1G50980, AT1G51000, AT1G51030,
AT1G51035, AT1G51040, AT1G51050, AT1G51090, AT1G51130, AT1G51175, AT1G51200, AT1G51240, AT1G51250, AT1G51300, AT1G51330, AT1G51340, AT1G51350, AT1G51355, AT1G51400, AT1G51402, AT1G51440, AT1G51480, AT1G51540, AT1G51580, AT1G51645, AT1G51805, AT1G51810, AT1G51820, AT1G51830,
AT1G51840, AT1G51850, AT1G51870, AT1G51970, AT1G51980, AT1G51990, AT1G52000, AT1G52050, AT1G52060, AT1G52100, AT1G52120, AT1G52140, AT1G52190, AT1G52191, AT1G52200, AT1G52220, AT1G52320, AT1G52325, AT1G52330, AT1G52342, AT1G52350, AT1G52440, AT1G52450, AT1G52460, AT1G52470,
AT1G52550, AT1G52560, AT1G52565, AT1G52610, AT1G52615, AT1G52620, AT1G52670, AT1G52680, AT1G52695, AT1G52696, AT1G52700, AT1G52730, AT1G52750, AT1G52810, AT1G52820, AT1G52855, AT1G52857, AT1G52860, AT1G52870, AT1G52900, AT1G52905, AT1G52942, AT1G52950, AT1G52990, AT1G53030,
AT1G53039, AT1G53040, AT1G53050, AT1G53060, AT1G53070, AT1G53110, AT1G53120, AT1G53163, AT1G53180, AT1G53190, AT1G53200, AT1G53210, AT1G53220, AT1G53290, AT1G53350, AT1G53366, AT1G53370, AT1G53380, AT1G53400, AT1G53420, AT1G53430, AT1G53440, AT1G53460, AT1G53541, AT1G53543,
AT1G53600, AT1G53610, AT1G53620, AT1G53625, AT1G53635, AT1G53640, AT1G53710, AT1G53780, AT1G53815, AT1G53820, AT1G53930, AT1G53970, AT1G54020, AT1G54035, AT1G54050, AT1G54095, AT1G54120, AT1G54200, AT1G54400, AT1G54420, AT1G54440, AT1G54445, AT1G54450, AT1G54460, AT1G54500,
AT1G54575, AT1G54620, AT1G54640, AT1G54650, AT1G54660, AT1G54670, AT1G54700, AT1G54720, AT1G54730, AT1G54740, AT1G54750, AT1G54775, AT1G54790, AT1G54820, AT1G54850, AT1G54860, AT1G54880, AT1G54890, AT1G54905, AT1G54920, AT1G54930, AT1G54950, AT1G54955, AT1G54980, AT1G54985,
AT1G55030, AT1G55045, AT1G55050, AT1G55100, AT1G55175, AT1G55205, AT1G55210, AT1G55240, AT1G55260, AT1G55265, AT1G55270, AT1G55280, AT1G55360, AT1G55380, AT1G55410, AT1G55430, AT1G55450, AT1G55460, AT1G55546, AT1G55550, AT1G55590, AT1G55604, AT1G55615, AT1G55690, AT1G55700,
AT1G55750, AT1G55760, AT1G55770, AT1G55830, AT1G55840, AT1G55880, AT1G55915, AT1G55930, AT1G55960, AT1G56020, AT1G56050, AT1G56090, AT1G56120, AT1G56130, AT1G56145, AT1G56150, AT1G56210, AT1G56220, AT1G56230, AT1G56233, AT1G56242, AT1G56270, AT1G56300, AT1G56390, AT1G56400,
AT1G56423, AT1G56470, AT1G56480, AT1G56490, AT1G56500, AT1G56553, AT1G56555, AT1G56610, AT1G56620, AT1G56630, AT1G56640, AT1G56660, AT1G56680, AT1G56690, AT1G56700, AT1G56710, AT1G57540, AT1G57550, AT1G57565, AT1G57570, AT1G57580, AT1G57590, AT1G57600, AT1G57620, AT1G57630,
AT1G57660, AT1G57670, AT1G57740, AT1G57760, AT1G57770, AT1G57777, AT1G57790, AT1G57906, AT1G57980, AT1G58010, AT1G58040, AT1G58050, AT1G58055, AT1G58060, AT1G58090, AT1G58110, AT1G58150, AT1G58225, AT1G58230, AT1G58248, AT1G58265, AT1G58280, AT1G58310, AT1G58320, AT1G58390,
AT1G58410, AT1G58420, AT1G58460, AT1G58561, AT1G58602, AT1G59535, AT1G59660, AT1G59722, AT1G59725, AT1G59740, AT1G59833, AT1G59835, AT1G59880, AT1G59920, AT1G59930, AT1G59950, AT1G59960, AT1G59970, AT1G60010, AT1G60060, AT1G60095, AT1G60110, AT1G60120, AT1G60150, AT1G60160,
AT1G60200, AT1G60310, AT1G60320, AT1G60330, AT1G60410, AT1G60480, AT1G60505, AT1G60590, AT1G60630, AT1G60680, AT1G60690, AT1G60730, AT1G60760, AT1G60783, AT1G60835, AT1G60890, AT1G60900, AT1G60913, AT1G60990, AT1G60995, AT1G61030, AT1G61050, AT1G61080, AT1G61100, AT1G61150,
AT1G61170, AT1G61180, AT1G61200, AT1G61230, AT1G61260, AT1G61270, AT1G61300, AT1G61330, AT1G61350, AT1G61353, AT1G61360, AT1G61400, AT1G61420, AT1G61460, AT1G61470, AT1G61550, AT1G61590, AT1G61620, AT1G61640, AT1G61650, AT1G61660, AT1G61667, AT1G61670, AT1G61685, AT1G61700,
AT1G61710, AT1G61740, AT1G61750, AT1G61760, AT1G61770, AT1G61795, AT1G61830, AT1G61840, AT1G61850, AT1G61880, AT1G61890, AT1G61900, AT1G61910, AT1G61920, AT1G61930, AT1G61960, AT1G62010, AT1G62020, AT1G62050, AT1G62070, AT1G62085, AT1G62150, AT1G62190, AT1G62210, AT1G62225,
AT1G62240, AT1G62290, AT1G62301, AT1G62305, AT1G62330, AT1G62370, AT1G62420, AT1G62421, AT1G62422, AT1G62450, AT1G62480, AT1G62500, AT1G62510, AT1G62520, AT1G62530, AT1G62650, AT1G62660, AT1G62695, AT1G62730, AT1G62760, AT1G62770, AT1G62790, AT1G62820, AT1G62835, AT1G62840
